Organism: Homo sapiens
Source: HGNC gene groups

Members (27):
ABHD1 ABHD10 ABHD11 ABHD12 ABHD12B ABHD13 ABHD14A ABHD14B ABHD15 ABHD16A ABHD16B ABHD17A ABHD17B ABHD17C ABHD18 ABHD2 ABHD3 ABHD4 ABHD5 ABHD6 ABHD8 EPHX1 EPHX2 EPHX3 EPHX4
PPME1 SPG21

Gene group: Abhydrolase domain containing (ABHD)
References: PMID:23328280.
Identifier: HGNC group 4
